Organism: Homo sapiens
Source: ChEA3 tissue library, lymphatic
Content: genes co-expressed with the factor in samples of this tissue

Co-expressed genes (300):
IPCEF1, TSPAN32, ARHGAP15, FXYD5, RP11-705C15.2, RAPGEF6, C16orf54, DRC2, RTKN2, CASS4, IFITM1, CBLB, C11orf21, INPP4B, XCL1, EMP3, BCAS2P2, STK38, XCL2, TRGC1, RAB37, PTGDR, PRR5, KLF12, KLRB1,
TIAM1, TLDC2, RARG, OR7M1P, TRGV9, PTPN4, FLT3LG, TSPYL4, HACD4, SPN, RUNX2, ELAPOR1, SCYL3, ARHGAP9, SPINK2, IL23R, IL27RA, TRGV10, TNFSF14, GATA3, RP11-402J7.2, CDC14A, BIN2, ZFP36L1, CAPN12,
LST1, EMBP1, BMAL1, KIT, CD200R1, CALHM2, IFITM2, TBC1D31, TRDC, ATF7IP2, SKAP1, MSX2P1, CEP83, SLC4A10, FGD3, RP11-217O12.1, LPAR6, BCAS1, ENPP1, RP3-497J21.1, ZBTB16, FAM120B, PLD6, SH2D1B, KB-1396H2.2,
KLHL28, ABHD15, CCR6, MEI1, CD47, SLC5A2, STN1, RP4-738P11.3, CD300LF, SGSH, EFCAB8, CACNA2D4, MPZL3, TEC, SNAI3, KLRC4-KLRK1, PDE6G, TNFRSF4, IL2RG, KLRF2, GREM1, B3GNT7, ARMC2, IFNL1, MGAT4A,
LTA4H, SH3GL1P1, TMEM229B, SLA, RPL5P13, KRT83, CORO2A, C11orf65, MARCHF6, TXK, IL1R1, TNFAIP3, ACSBG1, STK26, LEKR1, UBAC2, THEM4, OTUD5, KCTD7, IL4I1, HELZ, CEP43, PTPRCAP, WDFY2, PLEKHN1,
PTPN22, GALC, RGL4, GPR68, NEK10, MATK, MAML1, C5orf58, CRIP1, ATAD2B, ABCA2, NOL4L, GIMAP2, RP11-204C16.4, BTBD9, GIT2, VWA5A, ZAP70, S100A4, NHERF1, KRT86, TMIGD2, NCALD, BTN3A2, BORCS5,
SMAP1, EID3, PLA2G6, PIGM, RNF125, PCID2, NLRC3, COL4A4, LIF, RCBTB2, GLIPR2, VRK3, RABGAP1L, PTPN7, TTLL10, SDR42E2, PRAM1, PRRG3, RBL2, MLLT3, WBP1LP1, CRACR2A, AP1G2, LCP2, IST1,
LRTM1, TBR1, TESPA1, EFHC2, FOS, ZNF764, RP3-323K23.3, ZNF688, ZNF81, GPR174, ST8SIA1, MAFF, CYP24A1, YWHAEP7, LEPROTL1, RP11-95M15.2, RASSF1, JMY, TRAF3IP3, EPHA4, ZNF75D, ZNF302, EEF1A1P3, RP11-167N4.4, ABHD13,
HIF3A, TRGC2, ACTG1P14, SPATA4, SRGAP3, TES, KLRK1, SLC61A1, PRH1, ZNG1E, KCNJ2, REC8, LPAL2, TNFSF13B, CTRL, LIN52, HSPBAP1, RP4-738P11.4, INPP5K, ASTE1, SLAMF6, NABP1, CD96, SLFN12L, ZNF488,
LDHAL6CP, RPL31P33, TNFSF11, RP4-742C19.12, DHX35, RP1-131F15.2, SUCLG2P4, IL17RE, USP8, PREX1, DIP2A, ALG12, LRRC8D, NMRK1, JAML, TMEM216, ERN1, AHI1, GPR171, CDC42SE1, CAPG, MYOG, HMGN1P14, RP11-694O4.1, DAZAP2,
RP11-452D12.1, LCMT2, RP11-266L9.4, PRMT2, RGS16, UPK3BP1, ARL14EP, TNFRSF25, SCART1, B9D2, SNX20, PARP11, SNAP29, SAMD3, PLEKHF1, CLIC3, TTC39C, LCK, GIMAP6, B3GAT2, RP11-16E23.4, LYPD4, SLC25A40, GIMAP7, SRRM1P3,
INPP5B, TTC31, TADA1, UBE3B, RP11-526D8.11, FHIT, IL18RAP, RIPK3, NEK8, BMP8B, AC092566.1, CFAP251, YWHAZ, AC006509.7, SLC25A48, SENP5, PAN3, QTGAL, KAT7, NCOA2, SENP7, MYO1F, MTCYBP3, RP11-154D6.2, AP000350.10

Transcription factor: SCML4 (Scm polycomb group protein like 4)
